Phenotype: developmental cataract
Species: Mus musculus
Database: Mouse Genome Informatics, Mammalian Phenotype annotations of single-gene genotypes
Description: a lens opacity that is present before or at birth
Identifier: MP:0031345
Synonyms: congenital cataract; congenital cataracts; developmental cataracts
Parent terms: is a cataract
Child terms with annotated genes: sutural cataract (6)

Genes whose perturbation gives this phenotype (12):
- Cgct (congenital cataract): Cgct/? PMID:5961700
- Cryba1 (crystallin, beta A1): Cryba1<tm1a(EUCOMM)Hmgu>/Cryba1<tm1a(EUCOMM)Hmgu> PMID:26863613
- Crygc (crystallin, gamma C): Crygc<M1Sbao>/Crygc<M1Sbao> PMID:20686773; Crygc<M1Sbao>/Crygc<+> PMID:20686773
- Ehd1 (EH-domain containing 1): Ehd1<tm1.2Haba>/Ehd1<tm1.2Haba> PMID:20359371
- Ercc2 (excision repair cross-complementing rodent repair deficiency, complementation group 2): Ercc2<Mhdarco15>/Ercc2<Mhdarco15> PMID:25951169
- Foxe3 (forkhead box E3): Foxe3<dyl>/Foxe3<dyl> PMID:109409
- Lss (lanosterol synthase): Lss<em1Zhaol>/Lss<em1Zhaol> PMID:34926465
- Mip (major intrinsic protein of lens fiber): Mip<Cat-Tohm>/Mip<Cat-Tohm> PMID:12676560; Mip<Cts>/Mip<Cts>
- Pax6 (paired box 6): Pax6<Rgsc20>/Pax6<+>; Pax6<Rgsc123>/Pax6<+>; Pax6<Rgsc242>/Pax6<+>
- pcat: pcat<1R>/pcat<1R>
- Tbc1d20 (TBC1 domain family, member 20): Tbc1d20<bs>/Tbc1d20<bs> PMID:6863898
- Zic3 (zinc finger protein of the cerebellum 3): Zic3<tm1Jwb>/Zic3<tm1Jwb> PMID:17127413; Zic3<tm1Jwb>/Y PMID:17127413

Further genes annotated to more specific terms (6):
- Crybb2 (crystallin, beta B2)
- Acc (anterior capsular cataract)
- Enc (embryonic nucleus cataract)
- Nuca (dominant nuclear cataract)
- Col4a1 (collagen, type IV, alpha 1)
- fsq
